chrX 103572921 103573133
Mus musculus, miEAA, miRBase Cluster precursor

microRNAs (3):
- mmu-mir-374b
- mmu-mir-374c
- mmu-mir-421
